Set: Systemic lupus erythematosus ORPHA:536
Species: Homo sapiens
Database: Enrichr library Orphanet Augmented 2021
Set type: genes associated with a disease
Resource: http://www.orphadata.org/

Genes (128):
- CYTH4 (cytohesin 4)
- SIGLEC9 (sialic acid binding Ig like lectin 9)
- JAZF1 (JAZF zinc finger 1)
- GBP5 (guanylate binding protein 5)
- APOBR (apolipoprotein B receptor)
- UBE2L3 (ubiquitin conjugating enzyme E2 L3)
- SELPLG (selectin P ligand)
- CR2 (complement C3d receptor 2)
- MS4A1 (membrane spanning 4-domains A1)
- KIAA0319L (KIAA0319 like)
- LSP1 (lymphocyte specific protein 1)
- C1orf162 (chromosome 1 open reading frame 162)
- FGD2 (FYVE, RhoGEF and PH domain containing 2)
- SLAMF1 (signaling lymphocytic activation molecule family member 1)
- IL16 (interleukin 16)
- PLEK (pleckstrin)
- RNASE6 (ribonuclease A family member 6)
- NCF1B (neutrophil cytosolic factor 1B (pseudogene))
- IRAK1 (interleukin 1 receptor associated kinase 1)
- RASAL3 (RAS protein activator like 3)
- SLAMF6 (SLAM family member 6)
- MNDA (myeloid cell nuclear differentiation antigen)
- CD53 (CD53 molecule)
- ITGAX (integrin subunit alpha X)
- TBX21 (T-box transcription factor 21)
- SNX20 (sorting nexin 20)
- BIN2 (bridging integrator 2)
- PXK (PX domain containing serine/threonine kinase like)
- PIK3R5 (phosphoinositide-3-kinase regulatory subunit 5)
- ITGAM (integrin subunit alpha M)
- ALOX5AP (arachidonate 5-lipoxygenase activating protein)
- STAT4 (signal transducer and activator of transcription 4)
- IL10 (interleukin 10)
- CD86 (CD86 molecule)
- CD300A (CD300a molecule)
- VNN2 (vanin 2)
- SPP1 (secreted phosphoprotein 1)
- NCKAP1L (NCK associated protein 1 like)
- NCF4 (neutrophil cytosolic factor 4)
- CD3E (CD3 epsilon subunit of T-cell receptor complex)
- CD244 (CD244 molecule)
- GIMAP5 (GTPase, IMAP family member 5)
- BANK1 (B cell scaffold protein with ankyrin repeats 1)
- ETS1 (ETS proto-oncogene 1, transcription factor)
- C4B (complement C4B (Chido/Rodgers blood group))
- TNFAIP3 (TNF alpha induced protein 3)
- TNIP1 (TNFAIP3 interacting protein 1)
- FCGR3B (Fc gamma receptor IIIb)
- TLR1 (toll like receptor 1)
- BLK (BLK proto-oncogene, Src family tyrosine kinase)
- NCF2 (neutrophil cytosolic factor 2)
- PTPN22 (protein tyrosine phosphatase non-receptor type 22)
- IL10RA (interleukin 10 receptor subunit alpha)
- ARHGAP9 (Rho GTPase activating protein 9)
- MYO1F (myosin IF)
- LTB (lymphotoxin beta)
- ITGB2 (integrin subunit beta 2)
- ITGAL (integrin subunit alpha L)
- NKG7 (natural killer cell granule protein 7)
- CCR5 (C-C motif chemokine receptor 5)
- TRAF3IP3 (TRAF3 interacting protein 3)
- GPSM3 (G protein signaling modulator 3)
- CTSS (cathepsin S)
- NCF1C (neutrophil cytosolic factor 1C (pseudogene))
- HCK (HCK proto-oncogene, Src family tyrosine kinase)
- CYTIP (cytohesin 1 interacting protein)
- DPEP2 (dipeptidase 2)
- CD52 (CD52 molecule)
- TREX1 (three prime repair exonuclease 1)
- TYROBP (transmembrane immune signaling adaptor TYROBP)
- MECP2 (methyl-CpG binding protein 2)
- LCP2 (lymphocyte cytosolic protein 2)
- GMFG (glia maturation factor gamma)
- FCGR3A (Fc gamma receptor IIIa)
- FCGR2B (Fc gamma receptor IIb)
- ARHGAP30 (Rho GTPase activating protein 30)
- LILRB2 (leukocyte immunoglobulin like receptor B2)
- LAPTM5 (lysosomal protein transmembrane 5)
- S1PR4 (sphingosine-1-phosphate receptor 4)
- TNFSF4 (TNF superfamily member 4)
- TNFRSF1B (TNF receptor superfamily member 1B)
- PTPRC (protein tyrosine phosphatase receptor type C)
- GPR65 (G protein-coupled receptor 65)
- GPR132 (G protein-coupled receptor 132)
- CTLA4 (cytotoxic T-lymphocyte associated protein 4)
- TNFSF8 (TNF superfamily member 8)
- CD48 (CD48 molecule)
- PDCD1 (programmed cell death 1)
- P2RY10 (P2Y receptor family member 10)
- CSF2RB (colony stimulating factor 2 receptor subunit beta)
- THEMIS2 (thymocyte selection associated family member 2)
- SP140 (SP140 nuclear body protein)
- SPI1 (Spi-1 proto-oncogene)
- C4A (complement C4A (Chido/Rodgers blood group))
- HCST (hematopoietic cell signal transducer)
- CD37 (CD37 molecule)
- PSTPIP1 (proline-serine-threonine phosphatase interacting protein 1)
- LY86 (lymphocyte antigen 86)
- ITGB7 (integrin subunit beta 7)
- DNASE1 (deoxyribonuclease 1)
- EVI2B (ecotropic viral integration site 2B)
- MYO1G (myosin IG)
- HLA-DRB1 (major histocompatibility complex, class II, DR beta 1)
- FGR (FGR proto-oncogene, Src family tyrosine kinase)
- IGHM (immunoglobulin heavy constant mu)
- APBB1IP (amyloid beta precursor protein binding family B member 1 interacting protein)
- IRF5 (interferon regulatory factor 5)
- NCF1 (neutrophil cytosolic factor 1)
- TAGAP (T cell activation RhoGTPase activating protein)
- FERMT3 (FERM domain containing kindlin 3)
- PARVG (parvin gamma)
- TIPE2 (TNF alpha induced protein 8 like 2)
- LILRB1 (leukocyte immunoglobulin like receptor B1)
- WAS (WASP actin nucleation promoting factor)
- IRF1 (interferon regulatory factor 1)
- IL2RG (interleukin 2 receptor subunit gamma)
- IL18RAP (interleukin 18 receptor accessory protein)
- SELL (selectin L)
- TMC8 (transmembrane channel like 8)
- TBC1D10C (TBC1 domain family member 10C)
- HCLS1 (hematopoietic cell-specific Lyn substrate 1)
- CD2 (CD2 molecule)
- JAML (junction adhesion molecule like)
- CCL4 (C-C motif chemokine ligand 4)
- AOAH (acyloxyacyl hydrolase)
- ARHGAP25 (Rho GTPase activating protein 25)
- SASH3 (SAM and SH3 domain containing 3)
- DOK2 (docking protein 2)
